Relations of Homo sapiens MUSK in curated interaction databases, through Pathway Commons

MUSK interacts with AAAS (IntAct/BioGRID) [PMID 35384245]; ACBD3 (IntAct/BioGRID) [PMID 35384245]; ADAM30 (IntAct/BioGRID) [PMID 28514442, 33961781]; ALDH3A2 (IntAct/BioGRID) [PMID 35384245]; ANKLE2 (IntAct/BioGRID) [PMID 35384245]; APMAP (IntAct/BioGRID) [PMID 35384245]; ARCN1 (IntAct/BioGRID) [PMID 35384245]; ARFGAP2 (IntAct/BioGRID) [PMID 35384245]; ARFGAP3 (IntAct/BioGRID) [PMID 35384245]; ARHGAP32 (IntAct/BioGRID) [PMID 35384245]; CALM1 (BioGRID) [PMID 35384245]; CALM2 (IntAct/BioGRID) [PMID 35384245]; CALM3 (BioGRID) [PMID 35384245]; CDC37 (IntAct/BioGRID) [PMID 25036637, 35384245]; CDKAL1 (IntAct/BioGRID) [PMID 35384245]; CEP85 (IntAct/BioGRID) [PMID 35384245]; CKAP4 (IntAct/BioGRID) [PMID 35384245]; CLCC1 (IntAct/BioGRID) [PMID 35384245]; COLQ (HPRD) [PMID 15159418]; COPB2 (IntAct/BioGRID) [PMID 35384245]; COPE (IntAct/BioGRID) [PMID 35384245]; DNAJB11 (IntAct/BioGRID) [PMID 35384245]; DNAJC13 (IntAct/BioGRID) [PMID 28514442, 33961781]; DOK7 (HPRD) [PMID 16917026]; EMD (IntAct/BioGRID) [PMID 35384245].
MUSK interacts with ERBIN (BioGRID) [PMID 20463225]; ERP44 (IntAct/BioGRID) [PMID 35384245]; FKBP5 (IntAct) [PMID 25036637]; GORASP2 (IntAct/BioGRID) [PMID 35384245]; GRAMD1A (IntAct/BioGRID) [PMID 35384245]; HLA-B (IntAct/BioGRID) [PMID 35384245]; HLA-C (IntAct/BioGRID) [PMID 35384245]; HSP90AA1 (IntAct/BioGRID) [PMID 22939624, 25036637]; HSP90AB1 (IntAct) [PMID 22939624]; HSPA1A (BioGRID) [PMID 35384245]; HSPA1B (BioGRID) [PMID 35384245]; HSPA7 (BioGRID) [PMID 35384245]; ILKAP (IntAct/BioGRID) [PMID 28065597]; JPH1 (IntAct/BioGRID) [PMID 35384245]; KRI1 (IntAct/BioGRID) [PMID 35384245]; LGALS3BP (IntAct/BioGRID) [PMID 35384245]; LRRC1 (BioGRID) [PMID 20463225]; NDC1 (IntAct/BioGRID) [PMID 35384245]; NUDT19 (IntAct/BioGRID) [PMID 35384245]; PDZRN3 (BioGRID) [PMID 17576800]; PTPN1 (IntAct/BioGRID) [PMID 35384245]; RACK1 (IntAct/BioGRID) [PMID 35384245]; RAPSN (HPRD) [PMID 9136771]; RBSN (IntAct/BioGRID) [PMID 28514442, 33961781]; SCFD1 (IntAct/BioGRID) [PMID 35384245].
MUSK interacts with SCRIB (BioGRID) [PMID 20463225]; SEC22B (IntAct/BioGRID) [PMID 35384245]; SEC23A (IntAct/BioGRID) [PMID 35384245]; SEC23B (IntAct/BioGRID) [PMID 35384245]; SEC23IP (IntAct/BioGRID) [PMID 35384245]; SEC24A (IntAct/BioGRID) [PMID 35384245]; SEC24B (IntAct/BioGRID) [PMID 35384245]; SEC31A (IntAct/BioGRID) [PMID 35384245]; SFN (IntAct) [PMID 36931259]; SMPD4 (IntAct/BioGRID) [PMID 35384245]; SRPRA (IntAct/BioGRID) [PMID 35384245]; STIM1 (IntAct/BioGRID) [PMID 35384245]; STX5 (IntAct/BioGRID) [PMID 35384245]; STYX (IntAct/BioGRID) [PMID 28065597]; SYNE1 (BioGRID/HPRD) [PMID 10878022]; SYNE2 (BioGRID) [PMID 10878022]; TACC1 (IntAct/BioGRID) [PMID 35384245]; TFG (IntAct/BioGRID) [PMID 35384245]; TMEM201 (IntAct/BioGRID) [PMID 35384245]; TMEM209 (IntAct/BioGRID) [PMID 35384245]; TNRC6B (IntAct/BioGRID) [PMID 35384245]; TTC17 (IntAct/BioGRID) [PMID 35384245]; USO1 (IntAct/BioGRID) [PMID 35384245]; USP54 (IntAct/BioGRID) [PMID 35384245]; VAPA (IntAct/BioGRID) [PMID 35384245].
MUSK interacts with VAPB (IntAct/BioGRID) [PMID 35384245]; VRK2 (IntAct/BioGRID) [PMID 35384245]; YWHAE (IntAct) [PMID 36931259]; ZNF512 (IntAct/BioGRID) [PMID 35384245].